Organism: Mus musculus
Source: Mouse Genome Informatics, Mammalian Phenotype annotations of single-gene genotypes

Genes whose perturbation gives this phenotype (2):
- Cnga3 (cyclic nucleotide gated channel alpha 3): Cnga3<cpfl5>/Cnga3<cpfl5> PMID:22509403
- Prdm13 (PR domain containing 13): Prdm13<tm1.2Tfur>/Prdm13<tm1.2Tfur> PMID:25995483

Phenotype: abnormal visual contrast sensitivity
any abnormality in the ability to distinguish between increments of light versus dark
Identifier: MP:0011831
Parent terms: is a abnormal vision
